Organism: Homo sapiens
Source: Enrichr library DisGeNET
Set type: genes associated with a disease
Resource: https://www.disgenet.org

Genes (9):
- IL1B (interleukin 1 beta)
- IL1A (interleukin 1 alpha)
- IL17A (interleukin 17A)
- NOS3 (nitric oxide synthase 3)
- TNFSF11 (TNF superfamily member 11)
- DMP1 (dentin matrix acidic phosphoprotein 1)
- TNF (tumor necrosis factor)
- NOS1 (nitric oxide synthase 1)
- NOS2 (nitric oxide synthase 2)

Gene set: Osteitis
